Organism: Homo sapiens
Source: MSigDB 2026.2.Hs, Human Phenotype Ontology

Members (17):
NLRP5, KPNA7, CHEK1, PATL2, PABPC1L, NLRP7, WEE2, FBXO43, TUBB8, CDC20, TRIP13, PANX1, MOS, NLRP2, TLE6, PADI6, ZFP36L2

Gene set: HP_OOCYTE_MATURATION_ARREST
Oocyte maturation arrest. Oocyte maturation arrest (OMA) can manifest as failed in vitro fetilization/intracytoplasmic sperm injection (IVF/ICSI) attempts using affected oocytes. [PMID:28965849, PMID:37073822]
Exact source: HP:0034914
